Organism: Bos taurus
Source: Gene Ontology annotations
Aspect: molecular function
Evidence codes: IEA electronic annotation

Genes annotated directly (1):
- IL20 (interleukin 20): enables, IEA

GO term: interleukin-20 receptor binding
Binding to an interleukin-20 receptor.
Identifier: GO:0045517
Parent terms: is a cytokine receptor binding
